# Acute Lung Injury

Organism: Homo sapiens
Source: DisGeNET, all sources
Class: Injury or Poisoning

Score 0.3 or more (22):
- CXCL2 (C-X-C motif chemokine ligand 2)
- ICAM1 (intercellular adhesion molecule 1)
- PPARG (peroxisome proliferator activated receptor gamma)
- VIP (vasoactive intestinal peptide)
- ACVR1 (activin A receptor type 1)
- APOA1 (apolipoprotein A1)
- FAS (Fas cell surface death receptor)
- FASLG (Fas ligand)
- ASCL1 (achaete-scute family bHLH transcription factor 1)
- CAT (catalase)
- EDN1 (endothelin 1)
- EPHX1 (epoxide hydrolase 1)
- IL17A (interleukin 17A)
- MYLK (myosin light chain kinase)
- NFE2L2 (NFE2 like bZIP transcription factor 2)
- SFTPD (surfactant protein D)
- TFF1 (trefoil factor 1)
- TFF2 (trefoil factor 2)
- TGFB1 (transforming growth factor beta 1)
- TNFAIP6 (TNF alpha induced protein 6)
- TXN (thioredoxin)
- IL33R (interleukin 33 receptor)

Score 0.1 to 0.3 (70):
IL1B PLAU ADAR ADRA2A AGER ALB AQP5 BAX BCL2 C3 CASP3 CASP8 CAV1 CYP1A1 NQO1 ELANE EPHX2 F2 F3 FCGR1A FCGR2A FCGR2B FGA FLT1 GJA1
GOT1 GSR HMGB1 HMOX1 IFNG IL1RN IL2 IL4 IL6 IL10 IL13 IL18 ITGB2 KDR MMP2 MMP7 MMP9 NOS2 OPA1 SERPINE1 PAK1 PAWR PECAM1 PLA2G2A PTGS2
CCL2 CCL4 CXCL6 SLPI THBD TIMP2 TLR4 TNF SCGB1A1 VEGFA XDH FADD AKAP12 MFN2 PROCR MFN1 NOD2 P2RY12 MIR96 MIR330

Score below 0.1, mostly text-mined (1):
- MST1R (macrophage stimulating 1 receptor)

UMLS: C0242488
